spliceosomal tri-snRNP complex (GO:0097526)
Drosophila melanogaster, FlyEnrichr library GO Cellular Component 2018

Set type: genes annotated to a Gene Ontology cellular component

Genes (23):
- Brr2 (Brr2 U5 snRNP complex subunit)
- CG10418 (uncharacterized protein)
- CG11586 (uncharacterized protein)
- CG17768 (uncharacterized protein)
- CG2021 (uncharacterized protein)
- CG6610 (uncharacterized protein)
- CG6686 (uncharacterized protein)
- CG9344 (uncharacterized protein)
- Dim1 (Dim1)
- hoip (hoi-polloi)
- LSm3 (Like Sm 3)
- LSm7 (Like Sm 7)
- Prp18 (Prp18)
- Prp3 (Precursor RNA processing 3)
- Prp31 (Pre-mRNA processing factor 31)
- Prp6 (pre-mRNA processing factor 6)
- SmB (Small ribonucleoprotein particle protein SmB)
- SmD1 (Small ribonucleoprotein particle protein SmD1)
- SmD2 (Small ribonucleoprotein particle protein SmD2)
- SmD3 (Small ribonucleoprotein particle protein SmD3)
- SmE (Small ribonucleoprotein particle protein SmE)
- SNRPG (Small nuclear ribonucleoprotein G)
- U4-U6-60K (U4-U6 small nuclear riboprotein factor 60K)
